Organism: Canis lupus familiaris
Source: Gene Ontology annotations
Aspect: biological process
Evidence codes: IEA electronic annotation; ISS sequence or structural similarity

Genes annotated directly (1):
- SLC39A7 (solute carrier family 39 member 7): involved in, IEA; ISS

Further genes annotated to more specific terms (16):
ACLY, ACSL4, AIFM2, DHCR7, EGLN3, FOXA2, FTH1, GPX4, HDAC3, HMOX1, KCTD10, NFE2L2, NQO1, SC5D, SLC25A1, TMEM164

GO term: regulation of ferroptosis
Any process that modulates the frequency, rate or extent of ferroptosis.
Identifier: GO:0110075
Parent terms: is a regulation of programmed cell death
Regulates: regulates ferroptosis
Child terms with annotated genes: negative regulation of ferroptosis (11); positive regulation of ferroptosis (5)
